# NDUFS3

Organism: Homo sapiens
Source: miEAA, miRTarBase mature

microRNAs (10):
hsa-miR-1264, hsa-miR-3184-3p, hsa-miR-376a-3p, hsa-miR-376b-3p, hsa-miR-4699-3p, hsa-miR-4705, hsa-miR-562, hsa-miR-577, hsa-miR-602, hsa-miR-8065
